Set: sf3b4
Organism: Homo sapiens
Source: Harmonizome dataset GeneRIF Biological Term Annotations
Set type: biological term
Association: gene-biological term associations from literature-supported statements describing functions of genes
Measurement: association by literature curation
splicing factor 3b, subunit 4, 49kDa. This gene encodes one of four subunits of the splicing factor 3B. The protein encoded by this gene cross-links to a region in the pre-mRNA immediately upstream of the branchpoint sequence in pre-mRNA in the prespliceosomal complex A. It also may be involved in the assembly of the B, C and E spliceosomal complexes. In addition to RNA-binding activity, this protein interacts directly and highly specifically with subunit 2 of the splicing factor 3B. This protein contains two N-terminal RNA-recognition motifs (RRMs), consistent with the observation that it binds directly to pre-mRNA. [provided by RefSeq, Jul 2008] (NCBI Entrez Gene Database, 10262)

Genes (2):
- BMPR1A (bone morphogenetic protein receptor type 1A)
- SF3B4 (splicing factor 3b subunit 4)
